Disease: FOXG1 syndrome due to intragenic alteration
Species: Homo sapiens
Database: Orphanet rare diseases and associated genes
Identifier: ORPHA:598164
Parent terms: is a FOXG1 syndrome

Associated genes (1):
- FOXG1 (forkhead box G1): disease-causing germline mutation(s) (loss of function), PMID:31454984
